Curated Gene Ontology annotations of one organism
Evidence codes: EXP inferred from experiment

plasma membrane (cellular component, GO:0005886)
- ssaB (Metal ABC transporter substrate-binding lipoprotein SsaB): located in, EXP PMID:8419308

Organism: Streptococcus sanguinis
